epithelial recurrent erosion dystrophy
Homo sapiens, Rat Genome Database disease ontology annotations

An epithelial and subepithelial dystrophy that is characterized by frequent painful recurrent corneal erosions, small gray anterior stromal flecks associated with larger focal gray-white disc-shaped, circular, or wreath-like lesions with central clarity.

Identifier: DOID:0070337
Synonyms: COL17A1; ERED; recurring hereditary corneal erosions
Parent terms: is a autosomal dominant disease; is a epithelial and subepithelial dystrophy
Evidence codes: EXP inferred from experiment; IAGP association of genotype and phenotype

Genes annotated directly (1):
- COL17A1 (collagen type XVII alpha 1 chain): EXP from CTD; IAGP from ClinVar; IAGP from OMIM; 3 more
